cell surface receptor protein tyrosine kinase signaling pathway
Xenopus tropicalis, Gene Ontology annotations

The series of molecular signals initiated by an extracellular ligand binding to a receptor on the surface of the target cell where the receptor possesses tyrosine kinase activity, and ending with the regulation of a downstream cellular process, e.g. transcription.

Identifier: GO:0007169
Synonyms: transmembrane receptor protein tyrosine kinase signalling pathway
Parent terms: is a enzyme-linked receptor protein signaling pathway
Child terms with annotated genes: insulin receptor signaling pathway (26); fibroblast growth factor receptor signaling pathway (29); glial cell-derived neurotrophic factor receptor signaling pathway (7); collagen-activated tyrosine kinase receptor signaling pathway (1); vascular endothelial growth factor signaling pathway (5); Kit signaling pathway (1); ERBB signaling pathway (22); platelet-derived growth factor receptor signaling pathway (8); insulin-like growth factor receptor signaling pathway (8); vascular endothelial growth factor receptor signaling pathway (7); neurotrophin TRK receptor signaling pathway (3); hepatocyte growth factor receptor signaling pathway (2); ephrin receptor signaling pathway (28); Tie signaling pathway (2); growth hormone receptor signaling pathway (9)
Aspect: biological process
Evidence codes: IBA biological aspect of ancestor; IEA electronic annotation

Genes annotated directly: acts upstream of or within, IEA (32):
ptk2b, epha6, gfral, kif16b, pik3r1, egfr, ephb4, ror1, epha7, LOC100498409, flt4, ephb6, epha2, erbb2, epha10, gfra3, igf1r, insrr, erbb4, ephb1, epha3, gfra1, LOC100494929, epha4, epha8,
epha5, ephb3, gfra4, kit, gfra2, insr, erbb3

Genes annotated directly: acts upstream of or within, IEA | involved in, IBA (18):
csf1r ddr1 met alk ntrk1 ntrk2 tek kdrl kdr ros1 ltk bcar1 ror2 ddr2l ntrk3 pdgfra ddr2 nedd9

Genes annotated directly: involved in, IBA (43):
- angptl1 (angiopoietin like 1)
- axl (AXL receptor tyrosine kinase)
- bdnf (brain-derived neurotrophic factor)
- blk (BLK proto-oncogene, Src family tyrosine kinase)
- blnk (B cell linker)
- cass4 (Cas scaffold protein family member 4)
- dok4 (docking protein 4)
- dok5 (docking protein 5)
- efs (embryonal Fyn-associated substrate)
- fgr (FGR proto-oncogene, Src family tyrosine kinase)
- flt3 (fms related tyrosine kinase 3)
- frk (fyn related Src family tyrosine kinase)
- fyn (FYN proto-oncogene, Src family tyrosine kinase)
- hck (HCK proto-oncogene, Src family tyrosine kinase)
- lck (LCK proto-oncogene, Src family tyrosine kinase)
- lcp2 (lymphocyte cytosolic protein 2)
- LOC100491133 (tyrosine-protein kinase SRK3)
- LOC100491469 (tyrosine-protein kinase Srms)
- LOC101733045 (tyrosine-protein kinase SRK2-like)
- LOC116412185 (tyrosine-protein kinase STYK1-like)
- lyn (LYN proto-oncogene, Src family tyrosine kinase)
- mertk (MER proto-oncogene, tyrosine kinase)
- musk (muscle associated receptor tyrosine kinase)
- ngf (nerve growth factor)
- ntf4 (neurotrophin 4)
- pdgfrb (platelet-derived growth factor receptor, beta polypeptide)
- ppip5k1 (diphosphoinositol pentakisphosphate kinase 1)
- ptk6 (protein tyrosine kinase 6)
- ret (ret proto-oncogene)
- ryk (receptor like tyrosine kinase)
- samd10 (sterile alpha motif domain containing 10)
- samd12 (sterile alpha motif domain containing 12)
- sh2d6 (SH2 domain containing 6)
- shc1 (SHC adaptor protein 1)
- shc2 (SHC (Src homology 2 domain containing) transforming protein 2)
- shc3 (SHC adaptor protein 3)
- shc4 (SHC (Src homology 2 domain containing) family member 4)
- srms.2 (tyrosine-protein kinase Srms gene 2)
- stap1 (signal transducing adaptor family member 1)
- styk1 (serine/threonine/tyrosine kinase 1)
- tie1 (tyrosine kinase with immunoglobulin like and EGF like domains 1)
- tyro3 (TYRO3 protein tyrosine kinase)
- yes1 (YES proto-oncogene 1, Src family tyrosine kinase)

Shown not to apply (1):
- ror1 : involved in, IBA

Further genes annotated to more specific terms (121):
sulf1, flt1, LOC105947943, shcbp1, fgf1, chn1, ereg, angpt2, src, foxo1, nck2, nrg1, fgf19, fgf10, pdgfa, fgfr4, anks1a, tyk2, churc1, efnb1, grb10, fgf2, tgfa, appl1, flrt3,
stat5b, hap1, radx, fgfr3, pdgfd, kl, plat, fgf3, iqgap1, foxc2, gh2, abl1, sulf2, jak3, LOC549936, btc, pik3r2, irs2, efna4, akt1s1, pax7, zfyve27, fgfr1, fgf22, garem1,
grb14, fgf23.2, LOC108645842, efna1, artn, c2cd5, hgf, areg, ptpn11b, pdk4, hbegf, fgf16, bcar3, nrtn, pik3r3, gsk3b, nrp2, frs2, irs1, vegfb, efnb3, grb2, fgf6, stat6, pdpk1,
fgf4, gigyf1, socs7, jak2, angpt1, cpne3, efna5, abl2, gigyf2, stat3, pspn, stxbp4, sack1a, lox, dvl2, egf, fgf23, efna2, vegfd, nck1, nrp1, fgf8, efnb2, gsk3a, pdgfb,
nrg3, gdnf, irs4, fgf5, mtcl2, LOC100488704, ptpn11, fgf20, MGC86483, pax3, igf1, gdf15, stat3.2, vegfa, cav2, frs3, efna3, fgf9, fgfr2, ephb2, jak1
